# Acss2 (acyl-CoA synthetase short-chain family member 2)

Organism: Mus musculus
Source: TransmiR v3, ChIP-seq

Level 1: binding at a predicted promoter (1):
- mmu-mir-101c
